NMNAT1 (Homo sapiens): relations recorded in MSigDB transcription factor motif sets

NMNAT1 has its expression controlled by ELK1; ETS1; GABPA; GABPB1; GABPB2; HNF4A; IRF7; STAT1; ZEB1.